Cell type: Pinealocytes, Pineal gland
Species: Rattus norvegicus
Database: singleCellBase
Papers: Single-cell RNA sequencing of the mammalian pineal gland identifies two pinealocyte subtypes and cell type-specific daily patterns of gene expression
Tissue: Pineal gland

Markers, PMID 30347410 (3):
Asmt, Sag, Tph1
